Organism: Homo sapiens
Source: DSigDB
Evidence: text mining of abstracts

Genes named with it (3):
- GJA1 (gap junction protein alpha 1): PMID 23515469, 20735413, 20735413, 23457608, 24753074, 24753074
- PHETA1 (PH domain containing endocytic trafficking adaptor 1): PMID 22120649, 20939090, 23819043, 24152108, 20957088, 21796983
- CDT1 (chromatin licensing and DNA replication factor 1): PMID 23336337, 23336337, 22559792, 20859661, 20859661, 20221674

Compound: 1-octanol
